NONMMUG019857
Mus musculus, miEAA, NPInter mature

microRNAs (5):
- mmu-miR-184-3p
- mmu-miR-217-5p
- mmu-miR-423-3p
- mmu-miR-490-3p
- mmu-miR-682
